Organism: Bos taurus
Source: Gene Ontology annotations
Aspect: biological process
Evidence codes: IEA electronic annotation; ISS sequence or structural similarity

Genes annotated directly (2):
- BMP4 (bone morphogenetic protein 4): involved in, IEA; ISS
- SCX (scleraxis bHLH transcription factor): involved in, ISS

GO term: tendon cell differentiation
The process in which a relatively unspecialized cell acquires the specialized features of a tendon cell. Tendon cell are elongated fibrocytes in which the cytoplasm is stretched between the collagen fibres of the tendon. Tendon cells have a central cell nucleus with a prominent nucleolus, a well-developed rough endoplasmic reticulum, and are responsible for synthesis and turnover of tendon fibres and ground substance.
Identifier: GO:0035990
Synonyms: muscle attachment cell differentiation
Parent terms: is a cell differentiation; part of tendon formation
